Gtr1-Gtr2 GTPase complex
Gallus gallus, Gene Ontology annotations

A heterodimer GTPase complex. In S. cerevisiae, this complex contains Gtr1p and Gtr2p proteins.

Identifier: GO:1990131
Parent terms: is a GTPase complex
Aspect: cellular component
Evidence codes: IBA biological aspect of ancestor; IEA electronic annotation

Genes annotated directly (1):
- RRAGD (Ras-related GTP binding D): part of, IBA; IEA
